Achondroplasia
Homo sapiens, Enrichr library Rare Diseases AutoRIF ARCHS4 Predictions

Set type: genes associated with a disease
Resource: https://amp.pharm.mssm.edu/geneshot/

Genes (200):
ITGB5, SBF1, RCN3, CAPNS1, PHRF1, GBF1, HTRA1, TMBIM1, TLN1, LMNA, COL18A1, SDF4, PNPLA6, CKAP4, ACIN1, POFUT2, MYO1C, ATRN, MYO9B, SZRD1, RAB35, RUSF1, SERPINH1, FSTL1, CRTAP,
IGF2R, LAMC1, SH3PXD2B, WDR81, PLEKHM2, LAMP1, KHNYN, ISY1-RAB43, SEPTIN9, PPARD, ACTN4, BAG6, AP3D1, ITGB1, MINK1, RRBP1, TMEM127, KIF1C, ATXN7L3, GANAB, FURIN, COL6A2, BCL9L, TPM4, LRP1,
C1R, KIRREL1, SBNO2, EFEMP2, ANXA6, MGAT4B, MAPKAPK2, KDM5C, SH3BP5L, ERGIC1, CNOT12, LRP10, CD81, MYOF, NOMO1, H6PD, PLXNB2, P4HB, CENPB, ARHGEF2, SKI, COL16A1, MGAT1, MYH9, SEC16A,
CD151, INTS1, VASN, EXOC7, NUCB1, EXT1, CIC, ECE1, SASH1, ACTN1, MRC2, NID1, PARVA, FLNA, TBC1D2B, PXDC1, FN1, CTDSP2, AKT1, C1S, LAMB1, TGFBR2, SLC12A4, SLC39A7, TMEM184B,
WDR1, INPPL1, DDR2, SELENON, PDGFRB, ARFGAP1, GAK, TMEM214, SNX33, ADD1, NAGLU, ARHGAP35, FKBP10, TIMP2, GAA, GRINA, SURF4, TRAM2, LAMB2, COL6A1, NIBAN2, TRIO, COL12A1, RAB11FIP5, SHC1,
LASP1, ARHGEF17, TTYH3, NACC2, ATP2B4, PRKCSH, MMP14, ERF, MPRIP, SLC38A10, TMEM63B, SLC4A2, EVC, TGOLN2, EPAS1, TNS3, BLTP2, GNAI2, ANKRD52, PPP1R12C, SH3PXD2A, ADGRA2, COL5A1, NFE2L1, NDST1,
NOMO2, CDC42BPB, GPR107, RP11-958N24.1, ANAPC2, FLII, ZSWIM8, PBX2, ABL1, ZC3H7B, TFE3, TSPAN9, CLPTM1, ANO6, APP, HEG1, SMG5, MOGS, INF2, SEC61A1, PTPN23, MXRA8, NCOR2, SCAF1, MAN1B1,
IL13RA1, PACSIN2, NOP9, PLOD3, SNX9, FNDC3B, NOTCH2, EHD2, UPF1, EMILIN1, PLOD1, CHPF, PTK7, HDLBP, TRIP12, SUPT6H, DNM2, LTBP2, CHPF2, TAOK2, TBC1D9B, ARHGEF11, DVL3, SCARF2, ZDHHC5
